Phenotype: Generalized hypotonia (part 3 of 3)
Species: Homo sapiens
Database: Human Phenotype Ontology gene annotations
Description: Generalized muscular hypotonia (abnormally low muscle tone).
Identifier: HP:0001290
Synonyms: Generalised decreased muscle tone; Generalised hypotonia; Generalised muscular hypotonia; Generalized decreased muscle tone; Generalized muscular hypotonia; Hypotonia, generalised
Parent terms: is a Hypotonia
Child terms with annotated genes: Generalized hypotonia due to defect at the neuromuscular junction (2); Episodic generalized hypotonia (2)

Genes with this phenotype in their diseases, continued:
- PLCB4: Auriculocondylar syndrome (ORPHA:137888, occasional)
- PLCH1: holoprosencephaly 14 (OMIM:619895, 1/4)
- PLEKHG2: leukodystrophy and acquired microcephaly with or without dystonia; (OMIM:616763, 5/5)
- PLG: hypoplasminogenemia (OMIM:217090, 1/2)
- PMP22: Acute inflammatory demyelinating polyradiculoneuropathy (ORPHA:98916, frequent)
- PMPCA: autosomal recessive spinocerebellar ataxia 2 (OMIM:213200)
- PNP: purine nucleoside phosphorylase deficiency (OMIM:613179)
- PNPLA2: neutral lipid storage myopathy (OMIM:610717); Neutral lipid storage disease with myopathy (ORPHA:98908, frequent)
- PNPT1: Combined oxidative phosphorylation defect type 13 (ORPHA:319514, frequent)
- POC1A: short stature-onychodysplasia-facial dysmorphism-hypotrichosis syndrome (OMIM:614813, occasional)
- POGZ: intellectual disability-microcephaly-strabismus-behavioral abnormalities syndrome (OMIM:616364, 17/25)
- POLG (DNA polymerase gamma, catalytic subunit): Autosomal dominant progressive external ophthalmoplegia (ORPHA:254892, occasional); Recessive mitochondrial ataxia syndrome (ORPHA:94125, frequent); mitochondrial DNA depletion syndrome 4a (OMIM:203700); 1 more
- POLG2: Autosomal dominant progressive external ophthalmoplegia (ORPHA:254892, occasional); progressive external ophthalmoplegia with mitochondrial DNA deletions, autosomal dominant 4 (OMIM:610131, occasional)
- POLR2A: neurodevelopmental disorder with hypotonia and variable intellectual and behavioral abnormalities (OMIM:618603, 14/15)
- POLR3A (RNA polymerase III subunit A): Wiedemann-Rautenstrauch syndrome (OMIM:264090)
- POMGNT1: muscular dystrophy-dystroglycanopathy (congenital with brain and eye anomalies), type A3 (OMIM:253280, 2/2)
- POMT1: Congenital muscular dystrophy without intellectual disability (ORPHA:370980, frequent)
- POMT2: muscular dystrophy-dystroglycanopathy (congenital with impaired intellectual development), type B, 2 (OMIM:613156)
- POU3F3: snijders blok-fisher syndrome (OMIM:618604, 10/18)
- PPP1CB: Noonan syndrome-like disorder with loose anagen hair 2 (OMIM:617506, 2/4)
- PPP2R5D: Houge-Janssens syndrome 1 (OMIM:616355, 1/4); Houge-Janssens syndrome type 1 (ORPHA:457279, very frequent)
- PPP3CA: Non-specific early-onset epileptic encephalopathy (ORPHA:442835, frequent)
- PPT1: neuronal ceroid lipofuscinosis 1 (OMIM:256730)
- PRDM13: cerebellar dysfunction, impaired intellectual development, and hypogonadotropic hypogonadism (OMIM:619761, 3/3)
- PRDX1: methylmalonic aciduria and homocystinuria type cblC (OMIM:277400)
- PRF1: familial hemophagocytic lymphohistiocytosis 2 (OMIM:603553)
- PRKCG: Spinocerebellar ataxia type 14 (ORPHA:98763, frequent)
- PRKD1: congenital heart defects and ectodermal dysplasia (OMIM:617364, 1/3)
- PRNP: Huntington disease-like 1 (ORPHA:157941, occasional)
- PRODH: hyperprolinemia type 1 (OMIM:239500)
- PSAP: Metachromatic leukodystrophy, adult form (ORPHA:309271, frequent); Metachromatic leukodystrophy, juvenile form (ORPHA:309263, frequent); Metachromatic leukodystrophy, late infantile form (ORPHA:309256, frequent)
- PTCH1: Septopreoptic holoprosencephaly (ORPHA:280195, frequent)
- PTCHD1: autism, susceptibility to, X-linked 4 (OMIM:300830, occasional)
- PTDSS1: Lenz-Majewski hyperostotic dwarfism (OMIM:151050)
- PTEN: Juvenile polyposis of infancy (ORPHA:79076, occasional)
- PUF60: 8q24.3 microdeletion syndrome (ORPHA:508488, occasional)
- PUS1: myopathy, lactic acidosis, and sideroblastic anemia 1 (OMIM:600462, 1/2)
- PUS3: Severe growth deficiency-strabismus-extensive dermal melanocytosis-intellectual disability syndrome (ORPHA:488627, occasional)
- PUS7: intellectual developmental disorder with abnormal behavior, microcephaly, and short stature (OMIM:618342, very rare)
- PWAR1: Prader-Willi syndrome (OMIM:176270, very frequent)
- PWRN1: Prader-Willi syndrome (OMIM:176270, very frequent)
- RAI1: Potocki-Lupski syndrome (OMIM:610883); Smith-Magenis syndrome (OMIM:182290, frequent)
- RARS2: pontocerebellar hypoplasia type 6 (OMIM:611523, 3/3)
- RBM10: TARP syndrome (OMIM:311900); TARP syndrome (ORPHA:2886, frequent)
- REL: 2p15p16.1 microdeletion syndrome (ORPHA:261349, frequent)
- RET: multiple endocrine neoplasia type 2B (OMIM:162300)
- RETREG1: neuropathy, hereditary sensory and autonomic, type 2A (OMIM:201300)
- RFC4: Morimoto-Ryu-Malicdan neuromuscular syndrome (OMIM:621010, 1/1)
- RLIM: intellectual disability, X-linked 61 (OMIM:300978)
- RMND1: combined oxidative phosphorylation defect type 11 (OMIM:614922, 4/5)
- RMP64: anauxetic dysplasia 3 (OMIM:618853, 4/5)
- RNASEH2C: Aicardi-Goutieres syndrome 3 (OMIM:610329)
- RNF113A: Trichothiodystrophy (ORPHA:33364, occasional)
- RNF13 (ring finger protein 13): RNF13-related severe early-onset epileptic encephalopathy (ORPHA:544503, occasional)
- RNU2-2: developmental and epileptic encephalopathy 119 (OMIM:621304, 2/2)
- RNU4ATAC: Roifman syndrome (ORPHA:353298, frequent); Roifman syndrome (OMIM:616651)
- ROBO3 (roundabout guidance receptor 3): gaze palsy, familial horizontal, with progressive scoliosis 1 (OMIM:607313, 1/2)
- RORA: intellectual developmental disorder with or without epilepsy or cerebellar ataxia (OMIM:618060, 7/13)
- RPGRIP1L: COACH Syndrome 3 (OMIM:619113, 2/2); Joubert syndrome 7 (OMIM:611560)
- RPL10 (ribosomal protein L10): intellectual developmental disorder, X-linked, syndromic 35 (OMIM:300998, 1/4)
- RPS23: brachycephaly, trichomegaly, and developmental delay (OMIM:617412)
- RRM2B: Autosomal dominant progressive external ophthalmoplegia (ORPHA:254892, occasional); mitochondrial DNA depletion syndrome 8a (OMIM:612075)
- RSPRY1: Progressive spondyloepimetaphyseal dysplasia-short stature-short fourth metatarsals-intellectual disability syndrome (ORPHA:457395, frequent); progressive spondyloepimetaphyseal dysplasia-short stature-short fourth metatarsals-intellectual disability syndrome (OMIM:616723, occasional)
- RYR1: Benign Samaritan congenital myopathy (ORPHA:324581, very frequent); Autosomal recessive centronuclear myopathy (ORPHA:169186, frequent); Autosomal dominant centronuclear myopathy (ORPHA:169189, frequent); 1 more
- SCN1A: Non-specific early-onset epileptic encephalopathy (ORPHA:442835, frequent)
- SCN1B (sodium voltage-gated channel beta subunit 1): developmental and epileptic encephalopathy, 52 (OMIM:617350, 1/1)
- SCN3A: Non-specific early-onset epileptic encephalopathy (ORPHA:442835, frequent); developmental and epileptic encephalopathy, 62 (OMIM:617938, 2/6)
- SCN4A: congenital myopathy 22A, classic (OMIM:620351, 1/5)
- SCN8A: Non-specific early-onset epileptic encephalopathy (ORPHA:442835, frequent); cognitive impairment with or without cerebellar ataxia (OMIM:614306, very rare)
- SCN9A: neuropathy, hereditary sensory and autonomic, type 2A (OMIM:201300)
- SCO1: mitochondrial complex IV deficiency, nuclear type 1 (OMIM:220110, 11/11); mitochondrial complex IV deficiency, nuclear type 4 (OMIM:619048, 1/1)
- SCO2: mitochondrial complex IV deficiency, nuclear type 1 (OMIM:220110, 11/11)
- SDHA: Isolated succinate-CoQ reductase deficiency (ORPHA:3208, occasional)
- SDHAF1: Isolated succinate-CoQ reductase deficiency (ORPHA:3208, occasional)
- SDHB: mitochondrial complex 2 deficiency, nuclear type 4 (OMIM:619224, 1/1); Isolated succinate-CoQ reductase deficiency (ORPHA:3208, occasional)
- SDHD: Isolated succinate-CoQ reductase deficiency (ORPHA:3208, occasional)
- SELENON: Classic multiminicore myopathy (ORPHA:324604, frequent); Rigid spine syndrome (ORPHA:97244, very frequent); rigid spine muscular dystrophy 1 (OMIM:602771)
- SERAC1: 3-methylglutaconic aciduria with deafness, encephalopathy, and Leigh-like syndrome (OMIM:614739)
- SERPINH1: osteogenesis imperfecta type 10 (OMIM:613848, 1/1)
- SETD1A: neurodevelopmental disorder with speech impairment and dysmorphic facies (OMIM:619056, 9/15)
- SETD2 (SET domain containing 2, histone lysine methyltransferase): Luscan-Lumish syndrome (OMIM:616831)
- SGPL1 (sphingosine-1-phosphate lyase 1): nephrotic syndrome 14 (OMIM:617575)
- SHANK3: Phelan-McDermid syndrome (OMIM:606232, 4/12)
- SHH (sonic hedgehog signaling molecule): Septopreoptic holoprosencephaly (ORPHA:280195, frequent)
- SHOC2: Noonan syndrome-like disorder with loose anagen hair 1 (OMIM:607721, 4/5)
- SIX3: Septopreoptic holoprosencephaly (ORPHA:280195, frequent); holoprosencephaly 2 (OMIM:157170)
- SIX6: anophthalmia/microphthalmia-esophageal atresia syndrome (OMIM:206900)
- SKI: Shprintzen-Goldberg syndrome (OMIM:182212)
- SLC12A2: Delpire-McNeill syndrome (OMIM:619083); Kilquist syndrome (OMIM:619080, 1/1)
- SLC13A3: leukoencephalopathy, acute reversible, with increased urinary alpha-ketoglutarate (OMIM:618384, 1/2)
- SLC13A5: Non-specific early-onset epileptic encephalopathy (ORPHA:442835, frequent)
- SLC17A5: Salla disease (OMIM:604369); free sialic acid storage disease, infantile form (OMIM:269920)
- SLC18A2: Brain dopamine-serotonin vesicular transport disease (ORPHA:352649, very frequent)
- SLC1A2: Non-specific early-onset epileptic encephalopathy (ORPHA:442835, frequent); developmental and epileptic encephalopathy, 41 (OMIM:617105, 1/3)
- SLC22A5: systemic primary carnitine deficiency disease (OMIM:212140)
- SLC25A10: mitochondrial DNA depletion syndrome 19 (OMIM:618972, 1/1)
- SLC25A15: Hyperornithinemia-hyperammonemia-homocitrullinuria syndrome (ORPHA:415, frequent)
- SLC25A20: carnitine-acylcarnitine translocase deficiency (OMIM:212138)
- SLC25A24: Fontaine progeroid syndrome (OMIM:612289)
- SLC25A26: combined oxidative phosphorylation deficiency 28 (OMIM:616794, occasional)
- SLC25A4 (solute carrier family 25 member 4): Autosomal dominant progressive external ophthalmoplegia (ORPHA:254892, occasional); mitochondrial DNA depletion syndrome 12A (cardiomyopathic type), autosomal dominant (OMIM:617184)
- SLC25A42: metabolic crises, recurrent, with variable encephalomyopathic features and neurologic regression (OMIM:618416)
- SLC25A46: neuropathy, hereditary motor and sensory, type 6B (OMIM:616505)
- SLC2A10: arterial tortuosity syndrome (OMIM:208050)
- SLC35A1: SLC35A1-congenital disorder of glycosylation (OMIM:603585)
- SLC35A3: autism spectrum disorder - epilepsy - arthrogryposis syndrome (OMIM:615553)
- SLC35C1: Leukocyte adhesion deficiency type II (ORPHA:99843, occasional)
- SLC38A3: Non-specific early-onset epileptic encephalopathy (ORPHA:442835, frequent)
- SLC45A1: intellectual developmental disorder with neuropsychiatric features (OMIM:617532)
- SLC46A1: hereditary folate malabsorption (OMIM:229050)
- SLC52A2: Brown-Vialetto-van Laere syndrome 2 (OMIM:614707)
- SLC9A6: Christianson syndrome (OMIM:300243)
- SLC9A7: intellectual developmental disorder, X-linked 108 (OMIM:301024, 1/5)
- SMC1A: developmental and epileptic encephalopathy, 85, with or without midline brain defects (OMIM:301044, 8/8)
- SMN1: spinal muscular atrophy, type 1 (OMIM:253300)
- SMS: intellectual developmental disorder, X-linked, syndromic, Snyder-Robinson type (OMIM:309583)
- SNHG14: Prader-Willi syndrome (OMIM:176270, very frequent)
- SNORD115-1: Prader-Willi syndrome (OMIM:176270, very frequent)
- SNORD116-1: Prader-Willi syndrome (OMIM:176270, very frequent)
- SOX2: anophthalmia/microphthalmia-esophageal atresia syndrome (OMIM:206900)
- SOX4: Coffin-Siris syndrome 10 (OMIM:618506, 1/4)
- SOX5: Lamb-Shaffer syndrome (OMIM:616803)
- SPART: Autosomal recessive spastic paraplegia type 20 (ORPHA:101000, frequent)
- SPEG: myopathy, centronuclear, 5 (OMIM:615959, 2/3); Autosomal recessive centronuclear myopathy (ORPHA:169186, frequent)
- SPTAN1: developmental and epileptic encephalopathy, 5 (OMIM:613477)
- SPTBN4: neurodevelopmental disorder with hypotonia, neuropathy, and deafness (OMIM:617519, 5/5)
- SSR4: SSR4-CDG (ORPHA:370927, obligate); SSR4-congenital disorder of glycosylation (OMIM:300934)
- STAG2: Xq25 microduplication syndrome (ORPHA:521258, frequent); Mullegama-Klein-Martinez syndrome (OMIM:301022)
- STAMBP (STAM binding protein): microcephaly-capillary malformation syndrome (OMIM:614261)
- STIL: Septopreoptic holoprosencephaly (ORPHA:280195, frequent)
- STRA6: microphthalmia, syndromic 9 (OMIM:601186)
- STRADA: polyhydramnios, megalencephaly, and symptomatic epilepsy (OMIM:611087)
- STT3A: STT3A-CDG (ORPHA:370921, obligate)
- STT3B (STT3 oligosaccharyltransferase complex catalytic subunit B): STT3B-CDG (ORPHA:370924, obligate)
- SUOX: isolated sulfite oxidase deficiency (OMIM:272300)
- SUPT16H: 14q11.2 microduplication syndrome (ORPHA:261229, frequent)
- SURF1: mitochondrial complex IV deficiency, nuclear type 1 (OMIM:220110, 11/11)
- SUZ12: Imagawa-Matsumoto syndrome (OMIM:618786, 6/11)
- SYNE1: arthrogryposis multiplex congenita 3, myogenic type (OMIM:618484)
- SYNGAP1: Non-specific early-onset epileptic encephalopathy (ORPHA:442835, frequent)
- SYNJ1: Non-specific early-onset epileptic encephalopathy (ORPHA:442835, frequent)
- SZT2: Non-specific early-onset epileptic encephalopathy (ORPHA:442835, frequent)
- TACO1: mitochondrial complex IV deficiency, nuclear type 1 (OMIM:220110, 11/11)
- TAF1: X-linked intellectual disability-global development delay-facial dysmorphism-sacral caudal remnant syndrome (ORPHA:480907, very frequent); intellectual developmental disorder, X-linked, syndromic 33 (OMIM:300966, 9/10)
- TANC2: intellectual developmental disorder with autistic features and language delay, with or without seizures (OMIM:618906, 5/13)
- TANGO2: recurrent metabolic encephalomyopathic crises-rhabdomyolysis-cardiac arrhythmia-intellectual disability syndrome (OMIM:616878)
- TARS1: Trichothiodystrophy (ORPHA:33364, occasional)
- TASP1: Suleiman-El-Hattab syndrome (OMIM:618950, 4/4)
- TBC1D20: Warburg micro syndrome 4 (OMIM:615663, 4/7)
- TBC1D23: pontocerebellar hypoplasia, type 11 (OMIM:617695)
- TBC1D24: DOORS syndrome (OMIM:220500)
- TBCE: encephalopathy, progressive, with amyotrophy and optic atrophy (OMIM:617207, 4/6); Early-onset progressive encephalopathy-spastic ataxia-distal spinal muscular atrophy syndrome (ORPHA:496756, frequent)
- TBCK: hypotonia, infantile, with psychomotor retardation and characteristic facies 3 (OMIM:616900, 6/6)
- TBR1: intellectual developmental disorder with autism and speech delay (OMIM:606053)
- TCTN3: Orofaciodigital syndrome type 6 (ORPHA:2754, frequent)
- TDP2: Autosomal recessive cerebellar ataxia-epilepsy-intellectual disability syndrome due to TUD deficiency (ORPHA:404493, occasional); spinocerebellar ataxia, autosomal recessive 23 (OMIM:616949)
- TECPR2: Hereditary sensory and autonomic neuropathy due to TECPR2 mutation (ORPHA:320385, frequent)
- TET3: Beck-Fahrner syndrome (OMIM:618798, 9/12)
- TGFB1: inflammatory bowel disease, immunodeficiency, and encephalopathy (OMIM:618213)
- TGIF1 (TGFB induced factor homeobox 1): Septopreoptic holoprosencephaly (ORPHA:280195, frequent)
- TH: Autosomal recessive dopa-responsive dystonia (ORPHA:101150, very rare)
- TIMM50: 3-methylglutaconic aciduria type 9 (OMIM:617698, 2/5)
- TK2: mitochondrial DNA depletion syndrome, myopathic form (OMIM:609560, 4/4)
- TLK2 (tousled like kinase 2): intellectual developmental disorder, autosomal dominant 57 (OMIM:618050)
- TMEM216: Orofaciodigital syndrome type 6 (ORPHA:2754, frequent)
- TMEM231: Orofaciodigital syndrome type 6 (ORPHA:2754, frequent)
- TMEM237: Joubert syndrome 14 (OMIM:614424)
- TMEM63A: leukodystrophy, hypomyelinating, 19, transient infantile (OMIM:618688, 1/4)
- TMEM63B (transmembrane protein 63B): developmental and epileptic encephalopathy 118 (OMIM:621250, 6/6)
- TMEM67: COACH syndrome 1 (OMIM:216360)
- TMEM70: mitochondrial complex V (ATP synthase) deficiency, nuclear type 2 (OMIM:614052)
- TMEM94: intellectual developmental disorder with cardiac defects and dysmorphic facies (OMIM:618316, 2/10)
- TNFRSF11A: autosomal recessive osteopetrosis 7 (OMIM:612301, 1/8)
- TOGARAM1 (TOG array regulator of axonemal microtubules 1): Joubert syndrome 37 (OMIM:619185, 1/5)
- TOPORS: Orofaciodigital syndrome type 6 (ORPHA:2754, frequent)
- TOR1A (torsin family 1 member A): early-onset generalized limb-onset dystonia (OMIM:128100); arthrogryposis multiplex congenita 5 (OMIM:618947, 1/1)
- TPI1 (triosephosphate isomerase 1): triosephosphate isomerase deficiency (OMIM:615512)
- TPM2: congenital myopathy 23 (OMIM:609285); arthrogryposis, distal, type 1A (OMIM:108120); Cap myopathy (ORPHA:171881, occasional); 1 more
- TPM3: Cap myopathy (ORPHA:171881, occasional); Childhood-onset nemaline myopathy (ORPHA:171439, occasional)
- TRA2B: Ramond-Elliott neurodevelopmental syndrome (OMIM:621421, 2/2)
- TRAK1: Non-specific early-onset epileptic encephalopathy (ORPHA:442835, frequent)
- TRAPPC11: autosomal recessive limb-girdle muscular dystrophy type R18 (OMIM:615356)
- TRIP4: Congenital muscular dystrophy-respiratory failure-skin abnormalities-joint hyperlaxity syndrome (ORPHA:486815, frequent); spinal muscular atrophy with congenital bone fractures 1 (OMIM:616866)
- TRIT1: combined oxidative phosphorylation deficiency 35 (OMIM:617873)
- TRMU (tRNA mitochondrial 2-thiouridylase): acute infantile liver failure due to synthesis defect of mtDNA-encoded proteins (OMIM:613070); Mitochondrial myopathy with reversible cytochrome C oxidase deficiency (ORPHA:254864, very frequent)
- TRNT1: congenital sideroblastic anemia-B-cell immunodeficiency-periodic fever-developmental delay syndrome (OMIM:616084)
- TRPS1 (transcriptional repressor GATA binding 1): trichorhinophalangeal syndrome type I (OMIM:190350)
- TSFM: fatal mitochondrial disease due to combined oxidative phosphorylation defect type 3 (OMIM:610505)
- TSPOAP1 (TSPO associated protein 1): Autosomal recessive dopa-responsive dystonia (ORPHA:101150, very rare)
- TTN: Classic multiminicore myopathy (ORPHA:324604, frequent); Autosomal recessive centronuclear myopathy (ORPHA:169186, frequent)
- TUBA1A: lissencephaly due to TUBA1A mutation (OMIM:611603)
- TUBB2A: complex cortical dysplasia with other brain malformations 5 (OMIM:615763, 1/2)
- TWNK (twinkle mtDNA helicase): Autosomal dominant progressive external ophthalmoplegia (ORPHA:254892, occasional)
- TXN2: combined oxidative phosphorylation deficiency 29 (OMIM:616811)
- UBA1: Infantile-onset X-linked spinal muscular atrophy (ORPHA:1145, occasional)
- UBA5: Non-specific early-onset epileptic encephalopathy (ORPHA:442835, frequent)
- UBE3A: Angelman syndrome (OMIM:105830)
- UBE3B: oculocerebrofacial syndrome, Kaufman type (OMIM:244450)
- UBR1: Johanson-Blizzard syndrome (OMIM:243800)
- UFM1: leukodystrophy, hypomyelinating, 14 (OMIM:617899)
- UFSP2: Non-specific early-onset epileptic encephalopathy (ORPHA:442835, frequent)
- UGDH: developmental and epileptic encephalopathy, 84 (OMIM:618792, 7/30)
- UNC80: hypotonia, infantile, with psychomotor retardation and characteristic facies 2 (OMIM:616801)
- USP18: pseudo-TORCH syndrome 2 (OMIM:617397)
- USP7: Hao-Fountain syndrome due to USP7 mutation (OMIM:616863)
- USP9X: intellectual developmental disorder, X-linked 99, syndromic, female-restricted (OMIM:300968, 8/17)
- VARS1: neurodevelopmental disorder with microcephaly, seizures, and cortical atrophy (OMIM:617802, 1/2)
- VDR: vitamin D-dependent rickets, type 2A (OMIM:277440)
- VIPAS39: arthrogryposis, renal dysfunction, and cholestasis 2 (OMIM:613404)
- VLDLR: cerebellar ataxia, impaired intellectual development, and dysequilibrium syndrome 1 (OMIM:224050)
- VMA22: CCDC115-CDG (OMIM:616828, 3/4)
- VPS33B: arthrogryposis, renal dysfunction, and cholestasis 1 (OMIM:208085)
- VPS51: pontocerebellar hypoplasia, type 13 (OMIM:618606, 1/1)
- WAC: DeSanto-Shinawi syndrome due to WAC point mutation (OMIM:616708)
- WASF1: neurodevelopmental disorder with absent language and variable seizures (OMIM:618707, 4/5)
- WASHC5: Ritscher-Schinzel syndrome 1 (OMIM:220210)
- WHCR: Wolf-Hirschhorn syndrome (OMIM:194190, very frequent)
- WNK1: neuropathy, hereditary sensory and autonomic, type 2A (OMIM:201300)
- WNK3: Prieto syndrome (OMIM:309610)
- WSB2: Luo-Agrawal neurodevelopmental syndrome (OMIM:621552, 1/1)
- XPO1 (exportin 1): 2p15p16.1 microdeletion syndrome (ORPHA:261349, frequent)
- YIF1B: Kaya-Barakat-Masson syndrome (OMIM:619125, 6/6)
- YWHAG: Non-specific early-onset epileptic encephalopathy (ORPHA:442835, frequent)
- ZBTB18: intellectual developmental disorder, autosomal dominant 22 (OMIM:612337)
- ZC4H2: Wieacker-Wolff syndrome, female-restricted (OMIM:301041); Wieacker-Wolff syndrome (OMIM:314580)
- ZEB2: Mowat-Wilson syndrome (OMIM:235730, 79.1%)
- ZIC2: Septopreoptic holoprosencephaly (ORPHA:280195, frequent)
- ZNF462: Weiss-Kruszka syndrome (OMIM:618619, 12/24)
- ZNHIT3: PEHO syndrome (OMIM:260565)

Further genes annotated to more specific terms (2):
CHAT, SLC1A3
